Gene list: Abnormal Anxiety-Related Response MP:0001362
Species: Mus musculus
Database: Enrichr library MGI Mammalian Phenotype Level 4 2024
Set type: genes associated with a phenotype
Resource: http://www.informatics.jax.org/

Genes (23):
Araf, Bace1, Caskin1, Cers1, Clcn6, Cplx2, Crhr1, Cyfip1, Cyfip2, Dlg4, Fmr1, Grin1, Grm2, Grm3, Hrh3, Htr2a, Olfm2, Oxt, Pdyn, Scube3, Serpini1, Slc6a4, Usp46
